Ganglioside GM3 (d18:1/14:0)
Homo sapiens, Harmonizome dataset HMDB Metabolites of Enzymes

Link: http://www.hmdb.ca/metabolites/HMDB11928
Set type: metabolite
Association: protein-metabolite associations by manual literature curation
Measurement: association by literature curation

Genes (39):
- PIGY (phosphatidylinositol glycan anchor biosynthesis class Y)
- PIGM (phosphatidylinositol glycan anchor biosynthesis class M)
- GM2A (ganglioside GM2 activator)
- NPC2 (NPC intracellular cholesterol transporter 2)
- LBP (lipopolysaccharide binding protein)
- PIGV (phosphatidylinositol glycan anchor biosynthesis class V)
- PIGK (phosphatidylinositol glycan anchor biosynthesis class K)
- PIGZ (phosphatidylinositol glycan anchor biosynthesis class Z (Gwada blood group))
- GBA2 (glucosylceramidase beta 2)
- PLEKHA8 (pleckstrin homology domain containing A8)
- PLEKHA8P1 (pleckstrin homology domain containing A8 pseudogene 1)
- GLTP (glycolipid transfer protein)
- CD1B (CD1b molecule)
- PIGL (phosphatidylinositol glycan anchor biosynthesis class L)
- PIGX (phosphatidylinositol glycan anchor biosynthesis class X)
- GBGT1 (globoside alpha-1,3-N-acetylgalactosaminyltransferase 1 (FORS blood group))
- GPAA1 (glycosylphosphatidylinositol anchor attachment 1)
- PIGP (phosphatidylinositol glycan anchor biosynthesis class P)
- PIGU (phosphatidylinositol glycan anchor biosynthesis class U)
- PIGQ (phosphatidylinositol glycan anchor biosynthesis class Q)
- PIGW (phosphatidylinositol glycan anchor biosynthesis class W)
- CD1E (CD1e molecule)
- CD1C (CD1c molecule)
- PIGN (phosphatidylinositol glycan anchor biosynthesis class N)
- GLTPD2 (glycolipid transfer protein domain containing 2)
- PIGO (phosphatidylinositol glycan anchor biosynthesis class O)
- B3GNT5 (UDP-GlcNAc:betaGal beta-1,3-N-acetylglucosaminyltransferase 5)
- CD1D (CD1d molecule)
- PIGF (phosphatidylinositol glycan anchor biosynthesis class F)
- B3GALT5 (beta-1,3-galactosyltransferase 5)
- CD1A (CD1a molecule)
- PIGA (phosphatidylinositol glycan anchor biosynthesis class A)
- PIGB (phosphatidylinositol glycan anchor biosynthesis class B)
- CPTP (ceramide-1-phosphate transfer protein)
- PIGG (phosphatidylinositol glycan anchor biosynthesis class G (EMM blood group))
- PIGS (phosphatidylinositol glycan anchor biosynthesis class S)
- PIGC (phosphatidylinositol glycan anchor biosynthesis class C)
- PIGT (phosphatidylinositol glycan anchor biosynthesis class T)
- PIGH (phosphatidylinositol glycan anchor biosynthesis class H)
